cataract 23
Mus musculus, Alliance of Genome Resources disease annotations

A cataract that has material basis in heterozygous mutation in the crystallin beta-A4 gene (CRYBA4) on chromosome 22q12.

Identifier: DOID:0110271
Synonyms: cataract 23, multiple types; cataract 23, multiple types, with or without microcornea; CTRCT23; lamellar cataract 23
Parent terms: is a cataract
Evidence codes: IEA electronic annotation

Associated genes (1):
- Cryba4 (crystallin, beta A4): implicated via orthology, IEA based on CRYBA4 (Hsa)
